# HCC1143

Organism: Homo sapiens
Source: Enrichr library DepMap CRISPR GeneDependency CellLines 2023
Set type: genes whose CRISPR knockout reduces the fitness of a cancer cell line
Resource: https://depmap.org/

Genes (453):
AIP MRPL16 SPINT1 NDUFB4 ADAMTSL4 GAS2L2 SNRPD3 FAM25A BAP1 YTHDF2 FAF2 XYLT2 SOX9 GLRX5 MRPS18B MBTPS2 PSMD10 THOC6 WDR83OS MICB SFR1 NDUFS1 OST4 TSGA10IP ALDOC
MPV17L2 RPRD2 RMI2 MRPS33 CARS2 ZNHIT1 ANKRD23 BAZ1B TMEM127 WDR73 OGA KRT8 CIAO2A TAF1D MSL1 METTL17 ALG8 UQCC3 FCGR1A EXOC2 TM2D2 ARF1 UBE2S SOWAHC ACSL3
RRN3 TRAF2 UAP1 KIF2C NSRP1 PGM3 HERC1 RBM4B MRPS18C SYNCRIP COQ7 REM1 VPS4B INTS4 NUTM2A INTS15 NDE1 RPL13A LCMT1 RNASEK TIMM17A KDM8 NAA35 BRMS1 CEP55
ERBB3 UBB NDUFA6 FOSL1 VPS26A PRKRIP1 SEMA4C MRPL23 PACS1 TXNDC9 COASY OTUB1 POLD4 UBAP2L FAAP100 KIF18B COXFA4 ZC3H13 STEEP1 SRRM2 RBM27 RPS10 SCNM1 LEMD2 MTRF1L
DNAJB6 NCOA4 TNXB SIGLEC11 LYSMD1 ORC2 SPAG5 KRT33A FBLIM1 TP53 CIRSR MRE11 BRAT1 HAPLN4 MTA2 KMT2D CXXC1 SMARCA4 TMEM165 JUNB PC ARHGAP9 EDC4 TRMT10C LST1
SMG1 H2AC8 MRPL47 MARCHF5 UNC50 NDUFB1 ANKRD52 RHPN1 SSR2 NDUFA1 CCDC6 FAM50A MRPL9 STK11 ANKRD36 SLC4A5 SLC25A33 TRAPPC2L CEP131 ALG10B ATP6V1G2 PPHLN1 CBX1 AGPAT1 SLX9
MRPL28 RPL21 EXT2 YWHAZ YJEFN3 TNPO1 SSBP4 DLST COX6C HEMK2 RPL15 ANKRD17 DCAF15 LCE2C PNKP NSMCE1 OR4C46 MT1G VCPIP1 ZNF511 SLC4A7 C1QBP HECTD1 QRSL1 AMBRA1
RPRD1B ARPP19 STAMBP TMEM276 PRR3 PPP2R2A SMPD4 ZNF273 HSD17B10 FAHD2A KRTAP5-3 LCE1F MRPL18 AQP7 SFTA2 KHSRP FANCD2 GSDMA LGALS9 NDUFAF7 KRTAP10-9 LENG1 RAD51B PTGES3 DYNC1LI2
UFC1 SLF1 DHX30 SNRNP48 RPSA VPS52 SHLD2 BTG1 FRG2C WWTR1 UBE3D MRPS35 COA5 CDC25A NFKBIE NDUFB6 KPNA2 AGO2 HERC2 POLR2M INHBE TSPAN31 PIGL CDC25B HNRNPA2B1
GOLGA8R GRSF1 ALG10 RNASEH2C NUBPL TRIM43 PIGH MIF4GD DMAC1 SEPHS2 MRPS9 SSBP1 TRNAU1AP EXT1 EEF1A1 PYM1 ADRM1 MRPS7 IDH3A CHCHD3 GMNN RTN4IP1 HTT CD2BP2 CEPT1
SLC6A8 FBXO42 TYRO3 SLC29A2 DNAJA1 ALG6 GGTLC1 COA6 MNT GATAD2A CSNK2A3 CST4 RBM18 PDCL3 IGLON5 UQCR10 MRPL50 CACYBP IMMT BAZ2A TRUB2 STARD7 NDUFB2 MRPL12 PDE12
TAFAZZIN RASA4 WHR1 PRCC SAP130 MYCBP CACNB3 MPIG6B TEFM MAL MAFF RGPD4 TWNK RTRAF BAG6 BCS1L TFAP4 HTRA2 PDCD6IP MRPL46 TBL1XR1 RAB7A HUS1 CA5A UGP2
ZNF91 ZBTB12 ATP5ME RBM33 HNRNPA1 MALL CCDC12 NDUFS2 ZNF593 STUB1 MRM2 ORC3 NUP58 INTS10 BET1 EHMT2 KRTAP21-1 DDX19A RPL6 VCL TOX4 GSTM4 BMF FLII SPATA31A7
ATP13A1 UQCC2 TIMM8A ERBB2 LRRC37B RARS2 RNF168 ZFX STAG2 CFB CLPB KIF14 TEN1 LARS2 SCYL1 PGBDF OTUD5 TARBP2 CWC25 KIAA2013 NDUFA5 RPL36A ENSA DRAP1 VEZT
TEKT4 NDUFAF3 HAX1 TMSB10 MAP3K11 CNOT9 CYLD NOSIP NPAS4 OR1E2 PTCD1 PCNX3 WDR70 PPIH NDUFA2 PNISR POLR1D RAB6A MRPL15 PSMG1 GPAT2 RPL35A GGNBP2 MMP28 SEC62
HAPLN2 MRPS6 FOXM1 INTS14 MARCHF6 PIGU CIT B3GAT3 FARS2 TRIP13 WARS2 MXRA7 MRPS25 PRPF39 EIF1AY CEP97 MPHOSPH8 EXTL3 XRCC2 MTX2 RFWD3 RNASEH2A TRIM28 DNAJC19 NDUFV1
B3GNT3 ZNF98 RPL7L1 MUS81 ZNF468 CYC1 RGP1 SPRR1B RPS2 NDUFB11 GNL1 TAF13 DDX28 CCDC51 UBA5 TROAP OSBPL9 KIFBP WDR36 GARIN4 TXNRD1 ARF6 UXS1 NSUN4 REXO2
IMPDH2 PRRC2A NPEPPS SLC35B2 STN1 NUP35 MRPL24 AIFM1 SLC25A10 VPS54 ATP5PO CLK2 PRORP NFATC2IP RPL23A BNIP2 RBM10 COX4I1 JMJD6 RSRC2 OVOL2 RPUSD4 COX5B OR10A4 UBR5
C3orf38 ATP5MC1 ATP5PF
